Organism: Rattus norvegicus
Source: miEAA, miRWalk GO mature

microRNAs (6):
rno-miR-1-3p rno-miR-15b-5p rno-miR-16-5p rno-miR-221-3p rno-miR-222-3p rno-miR-384-5p

microRNA set: GO0001782 b cell homeostasis
